Organism: Gallus gallus
Source: Gene Ontology annotations
Aspect: molecular function
Evidence codes: IEA electronic annotation

Genes annotated directly (1):
- BPHL (biphenyl hydrolase like): enables, IEA

GO term: alpha-amino-acid esterase activity
Catalysis of the reaction: an alpha-amino acid ester + H2O = an alpha-amino acid + an alcohol.
Identifier: GO:0047658
Synonyms: a-amino-acid esterase activity
Parent terms: is a carboxylic ester hydrolase activity
